Relations of Homo sapiens OCLN in MSigDB transcription factor motif sets, through Pathway Commons

OCLN has its expression controlled by FOXF2; MAZ; NR1H4; PITX2; TCF3; VSX1; ZEB1.